Organism: Gallus gallus
Source: miRDB v6.0
Method: targets predicted by MirTarget, scored from 50 to 100; a score above 80 is most likely real

Predicted targets, score 80 to 90 (30):
ADD2 ADGRB1 ARHGDIA CIB1 CLSPN CREBL2 CRHR2 CSNK2A1 CTDSP1 DIRAS1 EFNB1 ENPP6 EPRS HMGA1 IK KCNT1 KIAA0232 LOC100859615 LOC101748353 LOC422993 LOC770617 MAP1S RASL10B SLC16A6 SLCO4C1
STOML1 TBKBP1 TFAP2B TRIM3 WASF3L

Predicted targets, score 90 to 100 (12):
AKNA, ARID3C, DGKG, GNG2, HOXC13, MESP2, MKNK2, PNKD, RHOG, SERPINH1, SLC6A17, SRC

Transcript models since retired from RefSeq, score 80 or more (35):
- XM_015273318
- XM_003643207
- XM_015295038
- XM_015296347
- XM_015275365
- XM_015281046
- XM_015295043
- XM_015283226
- XM_015300315
- XM_015280413
- XM_015279311
- XM_015295039
- XM_015285083
- XM_015274291
- XM_415687
- XM_015279308
- XM_015283651
- XM_015279310
- XM_015283223
- XM_015279309
- XM_015283222
- XM_004940072
- XM_015273923
- XM_015283224
- XM_015274250
- XM_416971
- XM_015297698
- XM_015278140
- XM_015292642
- XM_015280967
- XM_015280966
- XM_015283221
- XM_015283225
- XM_015280412
- XM_015283228

microRNA: gga-miR-12287-5p
